Gene set: Ovary SKOV-3 BTO:0000948 P003816
Species: Homo sapiens
Database: Enrichr library ProteomicsDB 2020
Set type: proteins with high abundance in a cell line or tissue by mass spectrometry
Resource: https://www.proteomicsdb.org/

Genes (452):
ABCC1 ABCC3 ABCD4 ABHD10 ACADVL ACO2 ACOT1 ACSF2 ACSL3 ACTG1 ADAM9 ADAT1 AGPAT4 AGPS AHDC1 AHNAK AHNAK2 AKR1C3 AKR1D1 ALCAM ALDH18A1 ALDH3B1 ALDH5A1 ALDH7A1 ALG13
ALG2 ANPEP ANXA1 ANXA2 ANXA4 AP1S3 APLP2 APOH ARFRP1 ARHGAP39 ARSA ASAH1 ASPH ASRGL1 ATL3 ATP5F1A ATP5F1B ATP5MG ATP5PO ATP7A ATRN AXL B3GLCT BARD1 BCAM
BCOR BICD1 BLTP2 BPHL BPNT2 BSG C8orf82 CA12 CACNG6 CADM1 CADM4 CALR CANX CAPG CAPS CASZ1 CAT CBFA2T2 CBR1 CBR3 CBR4 CCDC134 CCDC47 CCDC71L CCPG1
CD151 CD276 CD70 CD81 CDC42 CDC42BPB CERS2 CES2 CHCHD5 CHST14 CISD3 CKAP4 CLCC1 CLDN1 CLGN CLIC3 CNNM3 CNNM4 CNP COL12A1 COL18A1 COL7A1 COMMD5 COQ7 COX11
CPD CPNE2 CPQ CRAT CRIP2 CRTAP CS CSPP1 CTSB CTSD CYB5R3 DCD DDX39B DGKE DHRS2 DHRSX DHX34 DIP2C DLG1 DNAJC10 DNAJC15 DNAJC25 DNLZ DNM1L DSG1
DTNB ECHDC3 ECHS1 ECI1 EEA1 ELMOD2 ENDOG ENO1 EOGT EPB41L2 EPC1 EPHX1 ERAP2 ERBB2 ERGIC2 ERGIC3 ERP44 ESYT1 ETFA ETHE1 EVI5 EZR F3 FAAP100 FAF2
FAM8A1 FAR1 FBLN2 FBXL20 FBXO11 FCER1G FGF2 FH FHIP2B FKBP2 FKBP7 FKBP9 FLG2 FLRT3 FNDC3A FNDC3B FXN GAA GALNS GALNT10 GALNT5 GALNT7 GANAB GATC GCC2
GET1 GGCX GLB1L2 GLS GNAS GNB1 GNB4 GNG12 GNS GOLGA5 GOLGA7 GOLIM4 GOT2 GRB7 GTF2IRD1 GUF1 H6PD HADH HADHB HGD HIBADH HINT2 HKDC1 HM13 HMGCL
HRAS HRNR HSD17B4 HSD17B8 HSDL1 HSDL2 HSP90B1 HSPA9 IFITM3 IGF2R IGFBP7 IGSF3 IKBIP ISCA1 ITFG1 ITGA1 ITGA3 ITGA6 ITGAV ITGB1 ITGB4 ITGB8 ITM2B IVD IVNS1ABP
KBTBD11 KDELR1 KDELR3 KDM6A KDSR KHSRP KIAA2013 KRT1 KRT10 KRT2 KRT7 KRT9 KRTCAP2 KTN1 LAMC1 LAMP1 LARP6 LATS1 LDHA LETM1 LGALS1 LIN7C LMTK2 LONP1 LONP2
LPCAT2 LRPAP1 LYRM2 LYST MAN1A2 MAN2A2 MANBA MANBAL MANSC1 MAVS MBNL2 MCU MICAL2 MRC2 MSN MSRB2 MSRB3 MST1R MTG1 MTRF1L NCEH1 NCKAP1 NCLN NCSTN NDEL1
NDUFAF5 NFU1 NGEF NHERF2 NIPA1 NIPSNAP3A NNMT NPC1 NR2F2 NR2F6 NRP1 NRP2 NT5DC3 NUCB2 NUDT21 NUDT8 OCIAD2 ORMDL3 OSTC P3H1 P3H2 P3H3 P4HA1 PARVA PC
PCYOX1 PDGFRB PDIA6 PDP1 PDPR PECR PEX13 PFN2 PGD PGRMC2 PHF12 PHF21A PHLDA1 PHLDA2 PHLDA3 PHYH PIGG PITPNM1 PKD2 PLAU PLCD3 PLOD1 PLXNA1 PLXNA2 PLXNB2
PNMA1 POFUT1 POFUT4 POLI POMK PPA2 PPOX PPP1R1B PPTC7 PRAF2 PSENEN PTGIS PTK7 PTPRF PTPRG PTPRS PVR QPRT RAB14 RAB1B RAB23 RAB39A RAB5C RALB RARS2
RASAL1 RDX REST RHOC RHOT1 RHOT2 RNF121 RNF185 RRAS RTN1 RTN3 RTN4 RUFY2 S100A10 S100A4 SARS2 SBF2 SCARB2 SCCPDH SCP2 SEC14L2 SEMA4B SENP6 SEPTIN8 SERPINH1
SESTD1 SFXN3 SIK2 SIRT3 SLC16A3 SLC25A22 SLC25A24 SLC25A29 SLC25A3 SLC26A2 SLC27A1 SLC30A1 SLC35A1 SLC39A6 SLC39A8 SLC44A1 SLC7A5 SMPD2 SNTB2 SNX14 SOD2 SPG7 SPIRE1 SPRYD7 SREBF2
STARD13 STARD3 STIM1 SUCLA2 SUCLG1 SYNGR1 SYNJ2BP TACSTD2 TBX3 TENM3 THNSL1 TIMM50 TIMP2 TK2 TM4SF1 TMED7 TMED9 TMEM123 TMEM134 TMEM147 TMEM205 TMEM223 TMEM245 TMEM259 TMEM65
TMX4 TNRC18 TNRC6C TPCN1 TPP1 TRAP1 TRAPPC6B TRERF1 TSKU TSPAN1 TSPAN14 TSPAN4 TTC21B TUFM TWSG1 TXNDC5 UFL1 UFSP2 UGT1A6 UNC93B1 USP40 VAMP3 XIRP2 XXYLT1 YARS2
ZBTB2 ZFPL1
